Organism: Caenorhabditis elegans
Source: Alliance of Genome Resources disease annotations
Evidence codes: IEA electronic annotation

Associated genes (10):
- npr-24 (G-protein coupled receptors family 1 profile domain-containing protein): implicated via orthology, IEA based on OPRM1 (Hsa)
- npr-28 (G-protein coupled receptors family 1 profile domain-containing protein): implicated via orthology, IEA based on OPRM1 (Hsa)
- dop-2 (Dopamine receptor 2): marker via orthology, IEA based on Drd2 (Rno)
- glt-6 (Putative sodium-dependent excitatory amino acid transporter glt-6): implicated via orthology, IEA based on SLC1A2 (Hsa)
- unc-25 (Glutamate decarboxylase;Glutamate decarboxylase 1): implicated via orthology, IEA based on GAD1 (Hsa), GAD2 (Hsa) | marker via orthology, IEA based on Gad1 (Rno)
- glt-3 (Putative sodium-dependent excitatory amino acid transporter glt-3): implicated via orthology, IEA based on SLC1A2 (Hsa)
- glt-5 (Amino acid transporter): implicated via orthology, IEA based on SLC1A2 (Hsa)
- arr-1 (Beta-arrestin arr-1): marker via orthology, IEA based on Arrb2 (Rno)
- glt-1 (Excitatory amino acid transporter): implicated via orthology, IEA based on SLC1A2 (Hsa)
- glt-7 (Amino acid transporter): implicated via orthology, IEA based on SLC1A2 (Hsa)

Disease: drug psychosis
Identifier: DOID:1742
Synonyms: drug-induced psychosis; drug-induced psychotic disorder
Parent terms: is a drug-induced mental disorder
